Organism: Homo sapiens
Source: Gene Ontology annotations
Aspect: biological process
Evidence codes: IMP mutant phenotype; ISS sequence or structural similarity

Genes annotated directly (2):
- PEX13 (peroxisomal biogenesis factor 13): involved in, ISS
- PEX1 (peroxisomal biogenesis factor 1): acts upstream of or within, IMP PMID:16449325 | involved in, IMP PMID:16449325

GO term: microtubule-based peroxisome localization
The microtubule-based process in which a peroxisome is transported to, and/or maintained in, a specific location. A peroxisome is a small membrane-bounded organelle that uses dioxygen (O2) to oxidize organic molecules.
Identifier: GO:0060152
Synonyms: microtubule-based peroxisome localisation
Parent terms: is a microtubule-based process; is a peroxisome localization
